Organism: Rattus norvegicus
Source: Rat Genome Database disease ontology annotations
Evidence codes: IMP mutant phenotype; ISO sequence orthology; ISS sequence or structural similarity

Genes annotated directly (17):
- Fancm (FA complementation group M): ISO from ClinVar PMID:17289582
- Bcl2 (BCL2, apoptosis regulator): ISO from CTD PMID:20610805
- Hsd17b10 (hydroxysteroid (17-beta) dehydrogenase 10): ISO PMID:9851691
- Sycp3 (synaptonemal complex protein 3): ISO from CTD PMID:14643120; ISS from MouseDO
- Bscl2 (BSCL2 lipid droplet biogenesis associated, seipin): IMP PMID:25934999
- Brdt (bromodomain testis associated): ISO PMID:22035730 | susceptibility, ISO PMID:22016351
- Alb (albumin): ISO from CTD PMID:27289041
- Ercc1 (ERCC excision repair 1, endonuclease non-catalytic subunit): susceptibility, ISO PMID:18616887
- Bscl2<m1Kyo>: IMP PMID:25934999
- Epas1 (endothelial PAS domain protein 1): ISO PMID:14608355
- Mcmdc2 (minichromosome maintenance domain containing 2): ISO from ClinVar PMID:25741868
- Cftr (CF transmembrane conductance regulator): ISO from CTD PMID:10856487; ISO from ClinVar PMID:11280952
- Gopc (golgi associated PDZ and coiled-coil motif containing): ISS from MouseDO
- Kash5 (KASH domain containing 5): ISO from ClinVar PMID:25741868
- Ar (androgen receptor): ISO from ClinVar PMID:10946887
- Nr5a1 (nuclear receptor subfamily 5, group A, member 1): ISO from ClinVar PMID:25741868
- Bcl2l2 (Bcl2-like 2): ISO PMID:9770502

Genes annotated directly: ISO from ClinVar (10):
Dazl, Ddx25, Dmc1, Henmt1, Hfm1, Mov10l1, Rec8, Tdrd9, Tdrkh, Terb1

Further genes annotated to more specific terms (38):
Adgrg2, Axdnd1, Brca2, Cftr<em1Sage>, Cldn2, Ddx3y, Dmrt1, Fbn1, Foxp3, Kcnq1, Klhl10, Lmna, M1ap, Meiob, Msh4, Msh6, Mybpc3, Pnldc1, Rad21l1, Rnf212, Rpl10l, Scarf2, Six6os1, Slc26a8, Spo11,
Srsf6, Stag3, Syce1, Tdrd12, Terb2, Tex11, Tex14, Tex15, Tnni3, Trim71, Xrcc2, Zmynd15, Zswim7

Disease: azoospermia
A male infertility disease characterized by the absence of any measurable level of sperm in semen.
Identifier: DOID:14227
Parent terms: is a male infertility
Child terms with annotated genes: spermatogenic failure 3 (35); spermatogenic failure 15 (1); spermatogenic failure 4 (3); spermatogenic failure 22 (1); spermatogenic failure 14 (1); spermatogenic failure 23 (1); X-linked spermatogenic failure 2 (1); congenital bilateral absence of vas deferens (3); spermatogenic failure 48 (1); spermatogenic failure 52 (2); spermatogenic failure 50 (1); spermatogenic failure 61 (1); spermatogenic failure 62 (1); spermatogenic failure 60 (1); spermatogenic failure 59 (1); AZOOSPERMIA, OBSTRUCTIVE, WITH NEPHROLITHIASIS (1)
